Organism: Danio rerio
Source: Gene Ontology annotations
Aspect: molecular function
Evidence codes: ISS sequence or structural similarity

Genes annotated directly (1):
- slc39a14 (solute carrier family 39 member 14): enables, ISS

GO term: cadmium ion transmembrane transporter activity
Enables the transfer of cadmium (Cd) ions from one side of a membrane to the other.
Identifier: GO:0015086
Parent terms: is a transition metal ion transmembrane transporter activity
